# negative regulation of fibroblast proliferation

Organism: Homo sapiens
Source: Harmonizome dataset GO Biological Process Annotations 2023
Set type: biological process
Association: gene-biological process associations from curated gene annotations
Measurement: association by literature curation

Any process that stops, prevents, or reduces the frequency, rate or extent of multiplication or reproduction of fibroblast cells. (Gene Ontology, GO_0048147)

Genes (18):
DAB2IP NF1 NLRC3 TRIM32 TP53 B4GALT7 EMD MYC PARP10 CDC73 PEX2 MORC3 SFRP1 CD300A FTH1 GSTP1 MED9 SKI

Link: http://amigo.geneontology.org/amigo/term/GO_0048147
